Organism: Danio rerio
Source: Gene Ontology annotations
Aspect: biological process
Evidence codes: IMP mutant phenotype; ISS sequence or structural similarity

Genes annotated directly (1):
- tbx1 (T-box transcription factor 1): involved in, ISS

Shown not to apply (1):
- hoxa3a (homeobox A3a): acts upstream of or within, IMP PMID:20498049

GO term: parathyroid gland development
The process whose specific outcome is the progression of the parathyroid gland over time, from its formation to the mature structure. The parathyroid gland is an organ specialised for secretion of parathyroid hormone.
Identifier: GO:0060017
Parent terms: is a gland development; part of endocrine system development
